Organism: Homo sapiens
Source: miEAA, HMDD precursor

microRNAs (8):
- hsa-mir-214
- hsa-mir-371a
- hsa-mir-142
- hsa-mir-367
- hsa-mir-302a
- hsa-mir-373
- hsa-mir-223
- hsa-mir-372

microRNA set: Testicular Germ Cell Tumor
